Organism: Mus musculus
Source: miEAA, GO Annotations indirect mature

microRNAs (46):
- mmu-miR-10b-5p
- mmu-miR-709
- mmu-miR-495-3p
- mmu-miR-466q
- mmu-miR-362-3p
- mmu-miR-26a-5p
- mmu-miR-101a-3p
- mmu-miR-205-5p
- mmu-miR-182-5p
- mmu-miR-155-5p
- mmu-miR-466l-3p
- mmu-miR-342-5p
- mmu-let-7b-5p
- mmu-miR-150-5p
- mmu-miR-292a-5p
- mmu-miR-339-5p
- mmu-miR-335-3p
- mmu-miR-425-5p
- mmu-miR-1199-5p
- mmu-miR-10a-5p
- mmu-miR-1195
- mmu-miR-329-3p
- mmu-let-7c-5p
- mmu-miR-467f
- mmu-miR-181a-5p
- mmu-miR-149-5p
- mmu-miR-466f-3p
- mmu-miR-324-3p
- mmu-miR-1954
- mmu-miR-199a-3p
- mmu-miR-466o-3p
- mmu-miR-706
- mmu-miR-449a-5p
- mmu-miR-214-3p
- mmu-miR-669c-3p
- mmu-miR-466m-3p
- mmu-miR-3089-5p
- mmu-miR-544-3p
- mmu-miR-344-3p
- mmu-miR-122-5p
- mmu-miR-29b-1-5p
- mmu-miR-24-3p
- mmu-miR-290a-5p
- mmu-miR-451a
- mmu-miR-669f-3p
- mmu-miR-1192

microRNA set: positive regulation of mitochondrial membrane potential (GO:0010918)
